Organism: Macaca mulatta
Source: Gene Ontology annotations
Aspect: molecular function
Evidence codes: IBA biological aspect of ancestor; IEA electronic annotation

Genes annotated directly (5):
- GPAM: enables, IEA; IBA
- GPAT2: enables, IBA
- GPAT3: enables, IEA
- GPAT4: enables, IEA
- LOC114675509: enables, IBA

GO term: glycerol-3-phosphate O-acyltransferase activity
Catalysis of the reaction: an acyl-CoA + sn-glycerol 3-phosphate = a 1-acyl-sn-glycero-3-phosphate + CoA.
Identifier: GO:0004366
Parent terms: is a acyltransferase activity, transferring groups other than amino-acyl groups
